Organism: Gallus gallus
Source: Gene Ontology annotations
Aspect: molecular function
Evidence codes: IEA electronic annotation

Genes annotated directly (1):
- INFG (interferon gamma): enables, IEA

GO term: type II interferon receptor binding
Binding to a type II interferon receptor. Type II interferon is also known as interferon-gamma.
Identifier: GO:0005133
Synonyms: interferon-gamma receptor binding
Parent terms: is a cytokine receptor binding
